Organism: Xenopus tropicalis
Source: Alliance of Genome Resources disease annotations
Evidence codes: IEA electronic annotation

Associated genes (1):
- dmxl2 (Dmx-like 2): implicated via orthology, IEA based on DMXL2 (Hsa)

Disease: developmental and epileptic encephalopathy 81
A developmental and epileptic encephalopathy characterized by onset in the first days or months of life of severe refractory seizures, little developmental progress, cerebral atrophy, impaired myelination, thin corpus callosum, and progressive leukoencephalopathy that has material basis in homozygous or compound heterozygous mutation in the DMXL2 gene on chromosome 15q21.2.
Identifier: DOID:0112217
Synonyms: DEE81; early infantile epileptic encephalopathy 81; EIEE81
Parent terms: is a early infantile epileptic encephalopathy; is a autosomal recessive disease; is a developmental and epileptic encephalopathy
